# PMC3074206-NIHMS251599-supplement-2.xls-down-regulated-Unnamed 12

Organism: Homo sapiens
Source: Enrichr library Rummagene signatures
Set type: gene sets mined from supplementary tables of open-access papers
Resource: https://rummagene.com/

Labelled down (44):
- MEST (mesoderm specific transcript)
- DDIT4L (DNA damage inducible transcript 4 like)
- LMOD1 (leiomodin 1)
- FHL2 (four and a half LIM domains 2)
- PLPP1 (phospholipid phosphatase 1)
- RSAD2 (radical S-adenosyl methionine domain containing 2)
- GIPC2 (GIPC PDZ domain containing family member 2)
- MID1 (midline 1)
- PRR7 (proline rich 7, synaptic)
- LPL (lipoprotein lipase)
- LTBR (lymphotoxin beta receptor)
- GBP2 (guanylate binding protein 2)
- DPEP1 (dipeptidase 1)
- SCARA5 (scavenger receptor class A member 5)
- IGF1 (insulin like growth factor 1)
- KANK4 (KN motif and ankyrin repeat domains 4)
- CYP1B1 (cytochrome P450 family 1 subfamily B member 1)
- FMOD (fibromodulin)
- PSMB8 (proteasome 20S subunit beta 8)
- CLEC11A (C-type lectin domain containing 11A)
- CRYGS (crystallin gamma S)
- DHX58 (DExH-box helicase 58)
- GBP1 (guanylate binding protein 1)
- UBE2L6 (ubiquitin conjugating enzyme E2 L6)
- LGALS3BP (galectin 3 binding protein)
- SLC24A3 (solute carrier family 24 member 3)
- PSMB9 (proteasome 20S subunit beta 9)
- ISYNA1 (inositol-3-phosphate synthase 1)
- GBP3 (guanylate binding protein 3)
- PARP14 (poly(ADP-ribose) polymerase family member 14)
- ADAR (adenosine deaminase RNA specific)
- PDE1A (phosphodiesterase 1A)
- MYLK (myosin light chain kinase)
- IRF7 (interferon regulatory factor 7)
- CLDN1 (claudin 1)
- MATN4 (matrilin 4)
- IFI35 (interferon induced protein 35)
- PRELP (proline and arginine rich end leucine rich repeat protein)
- NPR3 (natriuretic peptide receptor 3)
- AMIGO2 (adhesion molecule with Ig like domain 2)
- CXCL16 (C-X-C motif chemokine ligand 16)
- SFRP1 (secreted frizzled related protein 1)
- IFIT3 (interferon induced protein with tetratricopeptide repeats 3)
- MEGF10 (multiple EGF like domains 10)

Study: PMC3074206
